endoplasmic reticulum organization
Homo sapiens, Harmonizome dataset GO Biological Process Annotations 2023

A process that is carried out at the cellular level which results in the assembly, arrangement of constituent parts, or disassembly of the endoplasmic reticulum. (Gene Ontology, GO_0007029)

Link: http://amigo.geneontology.org/amigo/term/GO_0007029
Set type: biological process
Association: gene-biological process associations from curated gene annotations
Measurement: association by literature curation

Genes (55):
- ATL1 (atlastin GTPase 1)
- ATL2 (atlastin GTPase 2)
- ATL3 (atlastin GTPase 3)
- BNIP1 (BCL2 interacting protein 1)
- CAMLG (calcium modulating ligand)
- CAV2 (caveolin 2)
- CCDC47 (coiled-coil domain containing 47)
- DNM1L (dynamin 1L)
- DOP1B (DOP1 leucine zipper like protein B)
- EIF2AK3 (eukaryotic translation initiation factor 2 alpha kinase 3)
- GAK (cyclin G associated kinase)
- GET1 (guided entry of tail-anchored proteins factor 1)
- GET3 (guided entry of tail-anchored proteins factor 3, ATPase)
- GET4 (guided entry of tail-anchored proteins factor 4)
- JAGN1 (jagunal vesicle mediated transporter 1)
- LNPK (lunapark, ER junction formation factor)
- LPCAT3 (lysophosphatidylcholine acyltransferase 3)
- LRRK2 (leucine rich repeat kinase 2)
- MAPK15 (mitogen-activated protein kinase 15)
- MIA3 (MIA SH3 domain ER export factor 3)
- RAB10 (RAB10, member RAS oncogene family)
- RAB18 (RAB18, member RAS oncogene family)
- REEP1 (receptor accessory protein 1)
- REEP2 (receptor accessory protein 2)
- REEP3 (receptor accessory protein 3)
- REEP4 (receptor accessory protein 4)
- REEP5 (receptor accessory protein 5)
- REEP6 (receptor accessory protein 6)
- RETREG3 (reticulophagy regulator family member 3)
- RNF112 (ring finger protein 112)
- RTN3 (reticulon 3)
- RTN4 (reticulon 4)
- SEC16A (SEC16 homolog A, endoplasmic reticulum export factor)
- SEC16B (SEC16 homolog B, endoplasmic reticulum export factor)
- SEC31A (SEC31 homolog A, COPII component)
- SEC31B (SEC31 homolog B, COPII component)
- SEC61A1 (SEC61 translocon subunit alpha 1)
- SHTN1 (shootin 1)
- SMPD4 (sphingomyelin phosphodiesterase 4)
- SPTSSB (serine palmitoyltransferase small subunit B)
- STEEP1 (STING1 ER exit protein 1)
- STX18 (syntaxin 18)
- TMCC1 (transmembrane and coiled-coil domain family 1)
- TMEM170A (transmembrane protein 170A)
- TMEM33 (transmembrane protein 33)
- TOR1AIP2 (torsin 1A interacting protein 2)
- TOR1B (torsin family 1 member B)
- TRAM1 (translocation associated membrane protein 1)
- TRAM1L1 (translocation associated membrane protein 1 like 1)
- TRAM2 (translocation associated membrane protein 2)
- TRDN (triadin)
- VAPA (VAMP associated protein A)
- VAPB (VAMP associated protein B and C)
- VCPIP1 (valosin containing protein interacting protein 1)
- WDR83OS (WD repeat domain 83 opposite strand)
